Myasthenia Gravis, Generalized
Homo sapiens, DisGeNET, all sources

UMLS: C0751339
Class: Disease or Syndrome

Score 0.3 or more (6):
MUSK FAS CFB HLA-B HLA-DPB1 POMC

Score below 0.1, mostly text-mined (2):
PDCD1, TNFSF13B
